Organism: Homo sapiens
Source: DGIdb

Targets (5):
- DRD2 (dopamine receptor D2): inhibitor; ChEMBL
- DRD3 (dopamine receptor D3): inhibitor; ChEMBL
- DRD4 (dopamine receptor D4): inhibitor; ChEMBL
- HTR2A (5-hydroxytryptamine receptor 2A): inhibitor; ChEMBL
- HTR2C (5-hydroxytryptamine receptor 2C): inhibitor; ChEMBL

Compound: LOXAPINE HYDROCHLORIDE
